Organism: Homo sapiens
Source: miEAA, NPInter precursor

microRNAs (1):
- hsa-mir-1260b

microRNA set: DHCR7
